Primary Physiologic Amenorrhea
Homo sapiens, Harmonizome dataset DisGeNET Gene-Disease Associations

Link: https://www.disgenet.org/browser/0/1/0/C0232939
Set type: disease
Association: gene-disease associations curated from genetic association studies
Measurement: genetic association by data aggregation from genome-wide association and other genetic association studies

Genes (122):
FOXO3 ANOS1 DCC POLG CD38 PTPN11 LEPR POF1B NSMF MSTO1 CYB5A HDAC8 BMP15 LHX4 MCM8 CLPP SRD5A2 MKRN3 LARS2 HS6ST1 SMCHD1 CYP19A1 SPRY4 MAGEL2 HERC2
FSHB SMC3 CPEB1 NIN KISS1 FLRT3 AXL SETD5 HESX1 CHD7 WNT4 CISD2 SRY ESR1 SOHLH1 NPAP1 GATA4 PROKR2 EIF2B4 BMPR1B GDF9 WT1 ROBO1 FSHR TACR3
PPARG GHR SLC25A13 ITGA8 IL17RD PEX6 MAP3K1 FIGLA VAMP7 PSMC3IP SNRPN WWOX TAC3 LHCGR DHH SPIDR AR KISS1R CDON STUB1 EIF2B3 NDN SOX10 CCDC141 FGFR1
EIF2B5 TGFBR3 HSD17B4 PCSK1 LEP SEMA3A GPR161 DMRT3 EIF2B1 MCM9 TWNK DUSP6 GNRHR CYP2B6 SOX9 NANOS3 CAV1 STON1-GTF2A1L SRA1 NUP107 POLR3B BRD2 FEZF1 FOXL2 RAD21
EIF2B2 SEMA3E NR5A1 WDR11 NR0B1 NIPBL CYP17A1 PROK2 ZFPM2 STAG3 KMT2A MRPS22 GTF2A1L FGF8 SMC1A GNRH1 TP63 SYCE1 FGF17 ESR2 HSD17B3 PEX1
